# Spermatogenic cell, Testis

Organism: Mus musculus
Source: CellMarker 2.0
Tissue: Testis
Condition: normal

Marker genes (4):
- Dmc1 (DNA meiotic recombinase 1): experiment (PMID 30738315)
- Grfal: experiment (PMID 30738315)
- Stra8 (stimulated by retinoic acid gene 8): experiment (PMID 30738315)
- Zbtb16 (zinc finger and BTB domain containing 16): experiment (PMID 30738315)

Papers: Testosterone disruptor effect and gut microbiome perturbation in mice: Early life exposure to doxycycline. Chemosphere 2019 (PMID 30738315)
